Gene list: PMC5731705-pone.0189664.s004.xlsx-DN Vs Null-GO 0005615
Species: Homo sapiens
Database: Enrichr library Rummagene signatures
Study: PMC5731705
Set type: gene sets mined from supplementary tables of open-access papers
Resource: https://rummagene.com/

Labelled down (93):
COL7A1 CPD ABI3BP WNT5A IGF2R APOD CCBE1 IL1B CPXM1 SEMA3D SERPINB7 S100A4 ZFC3H1 THBS4 ACTC1 WNT2 SLC2A1 GBA1 HSPB1 MFGE8 F3 NUDT1 CFD KRT33A ANGPTL4
SEMA3F SFRP2 DKK1 H2BC13 SIPA1L3 STC2 ANGPTL2 PTGDS FAP ASAH1 SMPD1 GDF10 SPON1 ACE TNFAIP2 COMP SMPDL3A SEMA3B SULF1 TNXA PTN LCP1 ACTA2 IGFBP5 INHBA
CRLF1 IGFBP7 TNFAIP6 HMOX1 FJX1 MIF AKR1B1 DPT SEMA3A HSPA2 ANGPT1 APOE COL15A1 ICAM1 CKLF SFRP1 IL6 IK LUM CTBS GPRC5B CLEC3B GDF15 SULF2 ADAMTS5
MCAM ENPP1 DDR1 EGFL7 DNAJC9 GRN CCN5 CCL2 EREG TNXB GPC4 FLT1 SRPX2 MANF LY96 SEMA4B CLU PLAT
